Organism: Homo sapiens
Source: DSigDB
Evidence: PubChem bioassay activity

Targets (1):
- YES1 (YES proto-oncogene 1, Src family tyrosine kinase): Potency 2.1768 uM

Compound: 853910-02-8
